GO term: vacuolar transport
Species: Homo sapiens
Database: Gene Ontology annotations
Description: The directed movement of substances into, out of or within a vacuole.
Identifier: GO:0007034
Parent terms: is a intracellular transport
Child terms with annotated genes: protein targeting to vacuole (43); Golgi to vacuole transport (23); lysosomal transport (130); late endosome to vacuole transport (34)
Aspect: biological process
Evidence codes: IBA biological aspect of ancestor; IEA electronic annotation

Genes annotated directly: involved in, IEA (14):
CHMP4BP1, CHMP2A, CHMP7, CHMP6, CHMP5, CHMP1B, CHMP4B, CHMP4A, CHMP4C, CHMP2B, NDFIP2, CHMP3, NDFIP1, CHMP1A

Genes annotated directly: involved in, IBA (8):
- CCZ1 (CCZ1 vacuolar protein trafficking and biogenesis associated)
- CLEC16A (C-type lectin domain containing 16A)
- VIPAS39 (VPS33B interacting protein, apical-basolateral polarity regulator, spe-39 homolog)
- VPS51 (VPS51 subunit of GARP complex)
- VPS41 (VPS41 subunit of HOPS complex)
- ATP6V0D1 (ATPase H+ transporting V0 subunit d1)
- CCZ1B (CCZ1B vacuolar protein trafficking and biogenesis associated)
- ATP6V0D2 (ATPase H+ transporting V0 subunit d2)

Further genes annotated to more specific terms (146):
VCP, GRN, SLC45A1, NPC1, SLC17A9, AKTIP, HSPA8, AP3S2, HOOK1, SLC30A4, VAMP7, EHD3, SNAPIN, NAGPA, VPS53, OSBPL1A, GPRASP1, TPCN2, VPS37B, VPS35, SQSTM1, MVB12B, AP1M2, GNPTAB, LAMP1,
SMURF1, PTPN23, DTX3L, VPS36, MGRN1, UBXN6, SNX32, PINK1, STAM2, VPS28, CLN3, GNPTG, HOOK2, HGS, TRAK2, MON2, RAB7B, MON1B, VPS52, IRGM, IGF2R, SLC30A3, VPS39, AP1M1, LRP1,
ARL8A, VPS16, MTM1, LYSET, BECN2, VPS37A, ALDH7A1, SNX16, SNF8, VPS11, ATG14, TGFBRAP1, VPS25, SORT1, AP1G1, AP4M1, M6PR, WASH3P, STAM, PCSK9, CLU, KIF13A, VTI1B, NBR1, VPS4A,
SLC30A2, BIN1, PLEKHF1, TRAK1, PIK3R4, ANKFY1, VPS37D, AP2M1, RAB12, SNX27, USE1, VPS4B, NEDD4, SORL1, SCYL2, BECN1, TSG101, LAMP2, GAK, UBAP1, HSPA1A, PRKN, SPTBN5, SCARB2, ARSB,
RBSN, MFSD1, HOOK3, ADRB2, MVB12A, PIK3C3, ATP13A2, CCDC91, VPS37C, PSAP, HMGXB4, VTI1A, GCC2, C9orf72, VPS33A, GGA3, VTA1, LAPTM5, VPS18, RAB7A, GRAMD1B, FHIP1B, NPC2, ALS2, HGSNAT,
PLEKHM1, VPS54, RUFY4, AP3M1, RILP, ARL8B, MON1A, VPS8, STBD1, AP3M2, EPG5, LYST, DCTN1, RHOB, AP3S1, NCOA4, AP3D1, PLEKHF2, TMEM106B, DENND3, ZFYVE16
